Kinase: MAP2K4 (mitogen-activated protein kinase kinase 4)
Organism: Homo sapiens
Source: KEA3, HIPPIE library
Content: binding partners from HIPPIE

Interacting proteins (66):
AKT1, ALDOB, APP, ARRB1, ARRB2, BLNK, CDC5L, CFLAR, CYLC2, DUSP22, EFNA4, EGFR, FBP2, FLNA, FLNB, FLNC, FLT4, GCH1, GEMIN5, GNAO1, HSCB, HSPA4, ITCH, JUN, KTI12,
LRRK2, MAP2K1, MAP2K4, MAP2K6, MAP2K7, MAP3K1, MAP3K10, MAP3K11, MAP3K12, MAP3K14, MAP3K2, MAP3K20, MAP3K3, MAP3K4, MAP3K5, MAP3K7, MAP3K8, MAPK1, MAPK10, MAPK12, MAPK14, MAPK8, MAPK8IP3, MAPK9, NBR1,
NUPR1, PAK5, PML, PPM1A, PRKCD, ROCK2, SIRT1, SPAG9, STK4, STX17, TNFRSF1A, TRADD, TRAF2, TRIB1, TRIM25, VASP
